Gene list: Allain-Babin-Demarquez syndrome
Species: Homo sapiens
Database: Enrichr library Rare Diseases AutoRIF Gene Lists
Set type: genes associated with a disease
Resource: https://amp.pharm.mssm.edu/geneshot/

Genes (118):
SHH SCT EGFR APC ACE PFAS VIP PTH CASP3 NAV1 CD4 VHL INS IL10 PML EFS MOG TP53 BAD CD14 REN RHO SMS C7 MEN1
AGA CBS MIP CFTR SMAD3 ACR INHA BCR NLRP3 TST POLI TLR4 FMR1 SRC KRAS BRCA1 ITCH LARS1 CAD TNF TRIO CD86 FOS SARS1 TF
SMAD4 FH HP IL6 UBE3A CXCL10 TLE5 BRCA2 MSH2 MSC BRAF LMNA ATM TG SRI KIT CD34 ASL PRKN PTEN ARC APOE ABO AHR SCN5A
KY FGFR2 PAH PALM C3 BDNF MSH6 TTR CIC POR RAN PMS2 SCD NOTCH2 MECP2 DOCK8 MLH1 STAT3 CD19 DBP NODAL MTOR SCN1A C2 IL18
CYP19A1 FBN1 FAU CD36 GALE POLE GAN CRP EGF AMH SDHB AQP4 CCS FAS ANG FAP SSB SDHD
